Organism: Homo sapiens
Source: CellMarker 2.0
Tissue: Eye
Condition: normal

Marker genes (4):
- aquaporin-1: experiment (PMID 32439707)
- CHI3L1 (chitinase 3 like 1): experiment (PMID 32439707)
- MGP (matrix Gla protein): experiment (PMID 32439707)
- MYOC (myocilin): experiment (PMID 32439707)

Cell type: Trabecular meshwork cell, Eye
Papers: Molecular taxonomy of human ocular outflow tissues defined by single-cell transcriptomics. Proceedings of the National Academy of Sciences of the United States of America 2020 (PMID 32439707)
